Gene list: PMC9728051-EMMM-14-e15343-s004.pdf-20-PDK1 PDK1
Species: Homo sapiens
Database: Enrichr library Rummagene kinases
Study: PMC9728051
Set type: gene sets mined from supplementary tables of open-access papers
Resource: https://rummagene.com/

Genes (12):
- CAD (carbamoyl-phosphate synthetase 2, aspartate transcarbamylase, and dihydroorotase)
- GFPT2 (glutamine--fructose-6-phosphate transaminase 2)
- CRYL1 (crystallin lambda 1)
- DPYD (dihydropyrimidine dehydrogenase)
- CPS1 (carbamoyl-phosphate synthase 1)
- ABAT (4-aminobutyrate aminotransferase)
- PDK3 (pyruvate dehydrogenase kinase 3)
- ALDH4A1 (aldehyde dehydrogenase 4 family member A1)
- ASNS (asparagine synthetase (glutamine-hydrolyzing))
- SDHB (succinate dehydrogenase complex iron sulfur subunit B)
- SDHD (succinate dehydrogenase complex subunit D)
- ARSI (arylsulfatase family member I)
